carbamoyl phosphate biosynthetic process
Mus musculus, Gene Ontology annotations

The chemical reactions and pathways resulting in the formation of carbamoyl phosphate, an intermediate in the urea cycle and other nitrogen compound metabolic pathways.

Identifier: GO:0070409
Synonyms: carbamoyl phosphate anabolism; carbamoyl phosphate biosynthesis; carbamoyl phosphate formation; carbamoyl phosphate synthesis; carbamyl phosphate biosynthetic process
Parent terms: is a carbamoyl phosphate metabolic process; is a organophosphate biosynthetic process
Aspect: biological process
Evidence codes: IEA electronic annotation; ISO sequence orthology

Genes annotated directly (1):
- Cps1 (carbamoyl-phosphate synthetase 1): involved in, IEA; ISO
